Organism: Homo sapiens
Source: CellMarker 2.0
Tissue: Undefined
Condition: normal

Marker genes (2):
- Uroplakin III: experiment (PMID 25015608)
- Pancytokeratin: experiment (PMID 25015608)

Cell type: Urothelium cell, Undefined
Papers: Comparing supportive properties of poly lactic-co-glycolic acid (PLGA), PLGA/collagen and human amniotic membrane for human urothelial and smooth muscle cells engineering. Urology journal 2014 (PMID 25015608)
